ZNF414 (zinc finger protein 414)
Homo sapiens, ChEA3, GTEx co-expression library

Content: the 300 genes whose expression follows the factor's most closely across GTEx samples

Co-expressed genes (300):
WASH2P, E4F1, DRG2, ZBTB48, PCIF1, XRCC1, SCAND1, CCDC22, YJU2, SART1, NUBP2, INO80B, ZNF335, C1orf35, RNF167, VPS28, MRPL55, ZFAND2B, TUBGCP2, PMF1, WDR24, U2AF1L4, SPSB3, ZFPL1, XAB2,
GLI4, INTS15, SARS2, GTF3C5, TRMT2A, MAP2K7, RBM42, HDAC10, PRPF31, TRAPPC6A, CFAP410, ZNF517, CLK3, PRR14, BRAT1, KMT5C, ASB16-AS1, TMEM175, SUGP1, WDR83OS, PIH1D1, ZNF276, NAPA, NSUN5, TRAPPC5,
FAAP20, NFYC, FBXL9P, USP20, CCDC159, YJU2B, THAP7, PQBP1, TPGS1, ZNF865, ZBTB17, ZNF346, MED16, CNOT3, TIMM17B, ALKBH6, KAT8, KAT5, LIN37, PEX39, MAD1L1, ZNF341, ASPSCR1, MHENCR, RFXANK,
MTG2, APBA3, PPOX, MZF1, ZNF688, ARRDC1-AS1, PIDD1, CCDC61, REX1BD, MIB2, CACTIN, ILKAP, TAF6L, STX5, NOP14-AS1, FZR1, PPP1R35, TEPSIN, CLASRP, ESS2, ZBTB45, TSLIG3C, SLC35H1, SF3A2, CIAO3,
OTUD5, MUTYH, CCDC12, SEPTIN1, UBALD1, BICRA, DCAF15, AXIN1, BORCS6, ZNF282, GPS1, ZNF446, ZNF580, TBC1D25, POLL, IRF2BP1, RBM10, RAD9A, SDHAF1, ZNF316, RNF126, SCNM1, WDR83, WASHC1, MIIP,
THAP3, AKAP8L, PAXX, NDOR1, TAOK1, ZNF839, ACD, UBOX5, CHMP2A, RAB1B, TMEM39B, NINJ1, ANKRD13D, NPRL2, OXLD1, DDX41, USP21, ZNF787, NFKBIL1, TMEM222, TAFAZZIN, FCSK, RNF25, NCAPH2, ZNF777,
GMEB2, ALKBH4, FASTK, SP2, TOR2A, METTL25B, ADCK5, STX10, TREX1, CRK, ZNF837, PPCDC, BMPR2, NT5C, IL6ST, DEDD2, ING4, LSP1, DNAJC17, FBXL15, UBL7, MOSPD3, TMUB2, ABHD17A, L3MBTL2,
ZNF500, LEMD2, RNF31, DHX34, ABHD16A, ACSF3, ZNF687, GPATCH3, VPS9D1, YDJC, SHISAL2A, ZNF653, KDM4B, BACC1, TBC1D17, PRKRIP1, SELENOO, KLHDC4, ZFTRAF1, YES1, SLX1A, TRAPPC14, MAU2, SGF29, TRAPPC9,
ARIH2OS, AP5Z1, TMEM86B, MRPL43, PEX16, PNKP, WDR18, CHMP6, DCTN3, ZBTB22, SAP25, IDH3G, CCS, CRTC2, TELO2, PALM2AKAP2, NELFA, CHMP1A, TMX3, DEF6, TAB1, GABARAP, HEATR5A, FOXP3, FLT3LG,
POLM, CENATAC, DDX49, RNASEK, CAPN10, UNK, FAM117A, HDAC3, CARD19, SNHG11, FAAP100, LRSAM1, PRCC, PICK1, NPRL3, PTOV1, CDC34, C14orf93, BORCS8, YPEL3, PGLS, VPS16, RFNG, ASCL2, ATP6V0D1,
QTGAL, GNB2, NPEPL1, LENG1, PRAM1, RFX1, TMUB1, RAB24, EMC9, SCAF1, NARF, SH2B2, ZNF524, DHPS, GZMM, CDPF1, SLC66A1, FAM174C, TMEM234, RPUSD1, WRAP73, DGUOK, LINC02361, SDR39U1, CCDC97,
UBXN6, CACNA1C-AS2, TMEM80, MED25, RPS6KB2, AIDA, CDC50A, TRIR, OGFOD2, RBM23, ANAPC2, HBA2, NOC4L, KIF22, TSEN34, CTU1, CEP131, PUSL1, HCST, GPS2, MEF2B, CHCHD5, HINFP, ZNF668, ADAT3
